# AV node cell to bundle of His cell communication by electrical coupling

Organism: Mus musculus
Source: Gene Ontology annotations
Aspect: biological process
Evidence codes: IEA electronic annotation; IMP mutant phenotype; ISO sequence orthology

The process that mediates signaling interactions between an AV node cardiomyocyte and a bundle of His cardiac muscle cell by transfer of current between their adjacent cytoplasms via intercellular protein channels.

Genes annotated directly (3):
- Gja5 (gap junction protein, alpha 5): involved in, IMP PMID:10515563; IEA; ISO
- Gjc1 (gap junction protein, gamma 1): involved in, IMP PMID:22982984
- Gjd3 (gap junction protein, delta 3): involved in, IMP PMID:16571663; IMP PMID:22982984

Identifier: GO:0086053
Synonyms: atrioventricular node cell to bundle of His cell communication by electrical coupling
Parent terms: is a cell communication by electrical coupling involved in cardiac conduction; is a AV node cell to bundle of His cell communication
